Organism: Danio rerio
Source: ZFIN single-gene phenotypes, by affected structure or process
Aspect: zebrafish anatomy

Genes whose perturbation gives this phenotype (1):
- wif1 (wnt inhibitory factor 1): (smooth muscle absent) WT + MO2-wif1 ZDB-PUB-111027-35

Phenotype: tunica interna swim bladder
Multi-tissue structure that is the internal layer of the swim bladder and is comprised of thin endoderm and a smooth muscle layer called the muscularis mucosa with longitudinal and circular fibres with some collagen.
Identifier: ZFA:0001701
Parent terms: is a anatomical entity; is a multi-tissue structure; part of swim bladder
